Disease: amelogenesis imperfecta type 1K
Species: Mus musculus
Database: Alliance of Genome Resources disease annotations
Description: An amelogenesis imperfecta characterized by hypoplastic enamel of all teeth that has material basis in heterozygous mutation in the SP6 gene on chromosome 17q21.
Identifier: DOID:0060945
Synonyms: AI1K; amelogenesis imperfecta, hypoplastic type IK; amelogenesis imperfecta, type IK
Parent terms: is a autosomal dominant disease; is a amelogenesis imperfecta
Evidence codes: IEA electronic annotation

Associated genes (1):
- Sp6 (trans-acting transcription factor 6): implicated via orthology, IEA based on SP6 (Hsa)
